Organism: Homo sapiens
Source: Orphanet rare diseases and associated genes

Associated genes (2):
- CDH1 (cadherin 1): disease-causing germline mutation(s) (loss of function), PMID:28301459
- CTNND1 (catenin delta 1): disease-causing germline mutation(s) (loss of function), PMID:28301459

Disease: Blepharo-cheilo-odontic syndrome
A rare ectodermal dysplasia syndrome characterized by the association of lower eyelid ectropion, upper eyelid distichiasis, euryblepharon, bilateral cleft lip and palate, and conical teeth.
Identifier: ORPHA:1997
Parent terms: is a Congenital ectropion; is a Ectodermal dysplasia syndrome; is a Malformation syndrome with odontal and/or periodontal component; is a Orofacial clefting syndrome; is a Multiple congenital anomalies/dysmorphic syndrome without intellectual disability; is a Genetic multiple congenital anomalies/dysmorphic syndrome without intellectual disability; is a Genetic malformation syndrome with odontal and/or periodontal component
